Set: GOBP_FIBROBLAST_MIGRATION
Species: Mus musculus
Database: MSigDB 2026.2.Mm, GO biological process
Description: fibroblast migration
Exact source: GO:0010761

Members (65):
- Ager (advanced glycosylation end product-specific receptor)
- Schip1 (schwannomin interacting protein 1)
- Pml (promyelocytic leukemia)
- Pak1 (p21 (RAC1) activated kinase 1)
- Acta2 (actin alpha 2, smooth muscle, aorta)
- Uts2 (urotensin 2)
- Thbs1 (thrombospondin 1)
- Itgb3 (integrin beta 3)
- Sdc4 (syndecan 4)
- Has1 (hyaluronan synthase 1)
- Fer (FER tyrosine kinase)
- Dmtn (dematin actin binding protein)
- Tns1 (tensin 1)
- Itgb1 (integrin beta 1 (fibronectin receptor beta))
- Rcc2 (regulator of chromosome condensation 2)
- Cygb (cytoglobin)
- Hyal2 (hyaluronoglucosaminidase 2)
- Tmem201 (transmembrane protein 201)
- Esyt2 (extended synaptotagmin-like protein 2)
- Pak3 (p21 (RAC1) activated kinase 3)
- Itgb1bp1 (integrin beta 1 binding protein 1)
- Sgpl1 (sphingosine phosphate lyase 1)
- Fgf2 (fibroblast growth factor 2)
- Macir (macrophage immunometabolism regulator)
- Ccn3 (cellular communication network factor 3)
- Bag4 (BCL2-associated athanogene 4)
- Slc8a1 (solute carrier family 8 (sodium/calcium exchanger), member 1)
- Rffl (ring finger and FYVE like domain containing protein)
- Tsc2 (TSC complex subunit 2)
- Mrtfa (myocardin related transcription factor A)
- Iqgap1 (IQ motif containing GTPase activating protein 1)
- Appl1 (adaptor protein, phosphotyrosine interaction, PH domain and leucine zipper containing 1)
- Arhgap4 (Rho GTPase activating protein 4)
- Esyt1 (extended synaptotagmin-like protein 1)
- Pmp22 (peripheral myelin protein 22)
- Rac1 (Rac family small GTPase 1)
- Prkce (protein kinase C, epsilon)
- Zeb2 (zinc finger E-box binding homeobox 2)
- Wdpcp (WD repeat containing planar cell polarity effector)
- Adipor2 (adiponectin receptor 2)
- Spag6l (sperm associated antigen 6-like)
- Pip5k1a (phosphatidylinositol-4-phosphate 5-kinase, type 1 alpha)
- Syne2 (spectrin repeat containing, nuclear envelope 2)
- Zfand5 (zinc finger, AN1-type domain 5)
- Ddr2 (discoidin domain receptor family, member 2)
- Actr3 (ARP3 actin-related protein 3)
- Fgfr1 (fibroblast growth factor receptor 1)
- Arid5b (AT-rich interaction domain 5B)
- Mta2 (metastasis-associated gene family, member 2)
- Pdlim1 (PDZ and LIM domain 1 (elfin))
- Ptk2 (PTK2 protein tyrosine kinase 2)
- Cln3 (CLN3 lysosomal/endosomal transmembrane protein, battenin)
- Appl2 (adaptor protein, phosphotyrosine interaction, PH domain and leucine zipper containing 2)
- Esyt3 (extended synaptotagmin-like protein 3)
- Coro1c (coronin, actin binding protein 1C)
- Plec (plectin)
- Akt1 (Akt serine/threonine kinase 1)
- Fam114a1 (family with sequence similarity 114, member A1)
- Braf (B-Raf proto-oncogene, serine/threonine kinase)
- Lamtor2 (late endosomal/lysosomal adaptor, MAPK and MTOR activator 2)
- Ilk (integrin linked kinase)
- Prr5l (proline rich 5 like)
- Akap12 (A kinase anchor protein 12)
- Tgfb1 (transforming growth factor, beta 1)
- Gna12 (guanine nucleotide binding protein, alpha 12)
